Organism: Candida albicans SC5314
Source: Gene Ontology annotations
Aspect: biological process
Evidence codes: IBA biological aspect of ancestor; IEA electronic annotation; IMP mutant phenotype

Genes annotated directly (2):
- AGE3 (Age3p): acts upstream of or within, IMP PMID:20700541
- BUD14 (protein phosphatase regulator): involved in, IBA

Genes annotated directly: acts upstream of or within, IEA (4):
- KIN2 (serine/threonine protein kinase)
- RHO2 (Rho family GTPase)
- RGD3 (Rgd3p)
- CAALFM_CR07190WA (uncharacterized protein)

GO term: establishment or maintenance of actin cytoskeleton polarity
Any cellular process that results in the specification, formation or maintenance of polarized actin-based cytoskeletal structures.
Identifier: GO:0030950
Parent terms: is a actin cytoskeleton organization; is a establishment or maintenance of cytoskeleton polarity
